AMPICILLIN
Homo sapiens, Probes & Drugs

Targets (31):
- AMPC: biochemical pActivity 5.3
- PBP2A: inhibitor
- HPGD (15-hydroxyprostaglandin dehydrogenase): biochemical pActivity 4.5
- TDP1 (tyrosyl-DNA phosphodiesterase 1): biochemical pActivity 4.4
- FBXO3 (F-box protein 3): biochemical pActivity 4.9
- CA2 (carbonic anhydrase 2): biochemical pActivity 4.16
- BLACTX-M-14: inhibitor; covalent
- TEK (TEK receptor tyrosine kinase): biochemical pActivity 4.09
- PBPB: inhibitor; covalent
- MRCA: inhibitor; drug target
- DACB: inhibitor; drug target
- DACC: inhibitor; drug target
- PBP1B: inhibitor
- PENA: inhibitor
- GLA (galactosidase alpha): biochemical pActivity 4.3
- FTSI: inhibitor; drug target
- CYP3A4 (cytochrome P450 family 3 subfamily A member 4): biochemical pActivity 4.4
- RECQL (RecQ like helicase): biochemical pActivity 4.7
- SLC15A2 (solute carrier family 15 member 2): cellular pActivity 2.89
- LMNA (lamin A/C): biochemical pActivity 6.0
- PBPA: inhibitor
- DACA: inhibitor; drug target
- KDM4E (lysine demethylase 4E): biochemical pActivity 4.8
- HSD17B10 (hydroxysteroid 17-beta dehydrogenase 10): biochemical pActivity 4.4
- MRCB: inhibitor; drug target
- BLM (BLM RecQ like helicase): biochemical pActivity 4.5
- MRDA: inhibitor; drug target
- PBP3: inhibitor
- POLB (DNA polymerase beta): biochemical pActivity 4.8
- TSHR (thyroid stimulating hormone receptor): biochemical pActivity 4.9
- OXA-10: inhibitor; covalent
